# Leucocyte adhesion defect

Organism: Homo sapiens
Source: Enrichr library Rare Diseases AutoRIF Gene Lists
Set type: genes associated with a disease
Resource: https://amp.pharm.mssm.edu/geneshot/

Genes (101):
MAK CCR7 VWF KLRK1 MIP LAT SKAP1 C3 CDKN1A ICAM1 ICAM2 CD14 CEACAM5 RAC2 TERF2IP TNF LAD1 GPI BID CD83 CCL21 CR1 RASGRP2 EPCAM MYC
CD69 CXCL1 CD80 CXCR4 CD2 APC CSF3R SLC35C1 RHO ARHGEF1 CD19 C4B CD28 LCK RHOA ABO CXCL2 VAV3 CD4 PTK2B SYK ITGA4 CCL19 FAS PRKCQ
HCK CD34 FOXP3 RAC1 SH2D1A IL13 NOS3 CXCL12 CD58 NOS2 TYR MADCAM1 PIK3CG SRC CDKN1B FGR TGFB1 FERMT3 GZMB LYN BCR IL10 CXCR2 CD44 CA2
IL21R ITGB2 CXCL13 KIT APCS IL21 CD27 CD22 CD47 PLN MST1 SCD IL15 HLA-C CDC42 CD86 FYB1 BCL6 HLA-B DOCK2 CPM HIF1A C5 SLAMF6 CEACAM1
CD40
